Gene set: postural instability
Species: Homo sapiens
Database: Harmonizome dataset HPO Gene-Disease Associations
Link: http://compbio.charite.de/hpoweb/showterm?id=HP:0002172
Set type: phenotype
Association: gene-phenotype associations by mapping disease genes to disease phenotypes
Measurement: association by data aggregation

Genes (17):
ATP13A2, ATP1A3, ATXN2, ATXN3, COQ2, CSF1R, DNAJC6, FBXO7, GIGYF2, LRRK2, PINK1, PLA2G6, PRKN, SLC20A2, SLC30A10, SYNJ1, VPS35
